GO term: detection of chemical stimulus involved in sensory perception of sour taste
Species: Drosophila melanogaster
Database: Gene Ontology annotations
Description: The series of events required for a sour taste stimulus to be received and converted to a molecular signal.
Identifier: GO:0001581
Synonyms: perception of sour taste, detection of chemical stimulus; perception of sour taste, sensory transduction of chemical stimulus; sensory detection of chemical stimulus during perception of sour taste; sensory detection of sour taste; sensory transduction of chemical stimulus during perception of sour taste; sensory transduction of sour taste
Parent terms: is a detection of chemical stimulus involved in sensory perception of taste; part of sensory perception of sour taste
Aspect: biological process
Evidence codes: IMP mutant phenotype

Genes annotated directly (1):
- OtopLa (Otopetrin-like a): involved in, IMP PMID:34140480; IMP PMID:34911758
